common-partner SMAD protein phosphorylation (GO:0007182)
Mus musculus, miEAA, GO Annotations indirect mature

microRNAs (29):
mmu-miR-106b-5p, mmu-miR-124-3p, mmu-miR-130b-3p, mmu-miR-140-3p, mmu-miR-144-3p, mmu-miR-15a-5p, mmu-miR-17-5p, mmu-miR-181b-5p, mmu-miR-18a-5p, mmu-miR-18b-5p, mmu-miR-196a-5p, mmu-miR-196b-5p, mmu-miR-20a-5p, mmu-miR-24-3p, mmu-miR-29b-2-5p, mmu-miR-324-3p, mmu-miR-329-3p, mmu-miR-340-5p, mmu-miR-362-3p, mmu-miR-383-5p, mmu-miR-425-5p, mmu-miR-466f-3p, mmu-miR-466q, mmu-miR-467f, mmu-miR-497b,
mmu-miR-669c-3p, mmu-miR-669f-3p, mmu-miR-677-5p, mmu-miR-9-5p
